microRNA set: Gata4
Species: Mus musculus
Database: miEAA, TransmiR Transcription factors precursor

microRNAs (284):
mmu-mir-101b, mmu-mir-101c, mmu-mir-103-1, mmu-mir-103-2, mmu-mir-106b, mmu-mir-107, mmu-mir-1190, mmu-mir-1192, mmu-mir-12185, mmu-mir-12188, mmu-mir-12191, mmu-mir-12192, mmu-mir-12197, mmu-mir-12201, mmu-mir-12205, mmu-mir-126a, mmu-mir-1291, mmu-mir-1306, mmu-mir-132, mmu-mir-133a-1, mmu-mir-139, mmu-mir-141, mmu-mir-146b, mmu-mir-148a, mmu-mir-148b,
mmu-mir-15b, mmu-mir-16-2, mmu-mir-17, mmu-mir-1839, mmu-mir-186, mmu-mir-1892, mmu-mir-1894, mmu-mir-1898, mmu-mir-18a, mmu-mir-1904, mmu-mir-1927, mmu-mir-1929, mmu-mir-1930, mmu-mir-1932, mmu-mir-1933, mmu-mir-1934, mmu-mir-1938, mmu-mir-1945, mmu-mir-1946b, mmu-mir-1950, mmu-mir-1951, mmu-mir-1958, mmu-mir-1970b, mmu-mir-1970c, mmu-mir-1981,
mmu-mir-1982, mmu-mir-19a, mmu-mir-19b-1, mmu-mir-1b, mmu-mir-200c, mmu-mir-20a, mmu-mir-210, mmu-mir-212, mmu-mir-21a, mmu-mir-22, mmu-mir-23b, mmu-mir-24-1, mmu-mir-25, mmu-mir-26b, mmu-mir-27b, mmu-mir-301a, mmu-mir-3062, mmu-mir-3064, mmu-mir-3066, mmu-mir-3067, mmu-mir-3069, mmu-mir-3074-1, mmu-mir-3075, mmu-mir-3077, mmu-mir-3079,
mmu-mir-3081, mmu-mir-3083b, mmu-mir-3084-1, mmu-mir-3084-2, mmu-mir-3086, mmu-mir-3089, mmu-mir-3091, mmu-mir-3094, mmu-mir-3098, mmu-mir-30c-1, mmu-mir-30e, mmu-mir-31, mmu-mir-3101, mmu-mir-3102, mmu-mir-3104, mmu-mir-32, mmu-mir-320, mmu-mir-326, mmu-mir-331, mmu-mir-339, mmu-mir-340, mmu-mir-345, mmu-mir-3473d, mmu-mir-3473e, mmu-mir-3473f,
mmu-mir-350, mmu-mir-3572, mmu-mir-3618, mmu-mir-378b, mmu-mir-423, mmu-mir-491, mmu-mir-5100, mmu-mir-5104b, mmu-mir-5113, mmu-mir-5116, mmu-mir-5125, mmu-mir-5130, mmu-mir-5133, mmu-mir-5134, mmu-mir-5615-1, mmu-mir-5617, mmu-mir-5618, mmu-mir-5619, mmu-mir-5620, mmu-mir-5621, mmu-mir-5622, mmu-mir-5624, mmu-mir-5625, mmu-mir-5627, mmu-mir-5709,
mmu-mir-6236, mmu-mir-6341, mmu-mir-6345, mmu-mir-6371, mmu-mir-6384, mmu-mir-6392, mmu-mir-6402, mmu-mir-6403, mmu-mir-6407, mmu-mir-652, mmu-mir-6541, mmu-mir-6546, mmu-mir-664, mmu-mir-669n, mmu-mir-678, mmu-mir-6897, mmu-mir-6899, mmu-mir-6900, mmu-mir-6901, mmu-mir-6902, mmu-mir-6904, mmu-mir-6905, mmu-mir-6907, mmu-mir-6908, mmu-mir-6910,
mmu-mir-6911, mmu-mir-6912, mmu-mir-692-3, mmu-mir-6921, mmu-mir-6922, mmu-mir-6925, mmu-mir-6926, mmu-mir-6929, mmu-mir-693, mmu-mir-6931, mmu-mir-6941, mmu-mir-6947, mmu-mir-6948, mmu-mir-695, mmu-mir-6951, mmu-mir-6952, mmu-mir-6954, mmu-mir-6955, mmu-mir-6958, mmu-mir-6959, mmu-mir-6960, mmu-mir-6961, mmu-mir-6964, mmu-mir-6965, mmu-mir-6966,
mmu-mir-6967-1, mmu-mir-6967-2, mmu-mir-6968, mmu-mir-697, mmu-mir-6970, mmu-mir-6971, mmu-mir-6976, mmu-mir-6979, mmu-mir-6986, mmu-mir-6990, mmu-mir-6992, mmu-mir-6993, mmu-mir-6998, mmu-mir-6999, mmu-mir-7001, mmu-mir-7003, mmu-mir-7008, mmu-mir-7009, mmu-mir-7015, mmu-mir-7016, mmu-mir-7017, mmu-mir-7019, mmu-mir-702, mmu-mir-7021, mmu-mir-7023,
mmu-mir-7024, mmu-mir-7025, mmu-mir-7026, mmu-mir-7036b, mmu-mir-7039, mmu-mir-704, mmu-mir-7040, mmu-mir-7041, mmu-mir-7042, mmu-mir-7043, mmu-mir-7049, mmu-mir-705, mmu-mir-7051, mmu-mir-7052, mmu-mir-7053, mmu-mir-7056, mmu-mir-7061, mmu-mir-7064, mmu-mir-7065, mmu-mir-7067, mmu-mir-7068, mmu-mir-7069, mmu-mir-707, mmu-mir-7070, mmu-mir-7071,
mmu-mir-7073, mmu-mir-7075, mmu-mir-7077, mmu-mir-7078, mmu-mir-7079, mmu-mir-7081, mmu-mir-7083, mmu-mir-7084, mmu-mir-7085, mmu-mir-7089, mmu-mir-709, mmu-mir-7115, mmu-mir-7119, mmu-mir-713, mmu-mir-717, mmu-mir-719, mmu-mir-7219, mmu-mir-7225, mmu-mir-7227, mmu-mir-7231, mmu-mir-7235, mmu-mir-7236, mmu-mir-7237, mmu-mir-7239, mmu-mir-7243,
mmu-mir-744, mmu-mir-761, mmu-mir-7647, mmu-mir-7652, mmu-mir-7655, mmu-mir-7657, mmu-mir-7662, mmu-mir-7665, mmu-mir-7666, mmu-mir-7667, mmu-mir-7668, mmu-mir-7670, mmu-mir-7672, mmu-mir-7674, mmu-mir-7675, mmu-mir-7682, mmu-mir-7683, mmu-mir-7687, mmu-mir-7a-1, mmu-mir-8093, mmu-mir-8097, mmu-mir-8098, mmu-mir-8101, mmu-mir-8108, mmu-mir-8109,
mmu-mir-8115, mmu-mir-8120, mmu-mir-872, mmu-mir-877, mmu-mir-879, mmu-mir-92a-1, mmu-mir-93, mmu-mir-935, mmu-mir-9718
